Disease: spondyloepimetaphyseal dysplasia with joint laxity type 3
Species: Drosophila melanogaster
Database: Alliance of Genome Resources disease annotations
Description: A spondyloepimetaphyseal dysplasia with joint laxity characterized by multiple joint dislocations at birth, severe joint laxity, scoliosis, gracile metacarpals and metatarsals, delayed bone age, and poorly ossified carpal and tarsal bones that has material basis in homozygous or compound heterozygous mutation in the EXOC6B gene on chromosome 2p13.2.
Identifier: DOID:0112200
Synonyms: EXOC6B-RELATED CONDITION; SEMDJL3
Parent terms: is a autosomal recessive disease; is a spondyloepimetaphyseal dysplasia with joint laxity
Evidence codes: IEA electronic annotation

Associated genes (1):
- Sec15 (Secretory 15): implicated via orthology, IEA based on EXOC6B (Hsa)
